optn
Homo sapiens, Harmonizome dataset GeneRIF Biological Term Annotations

optineurin. This gene encodes the coiled-coil containing protein optineurin. Optineurin may play a role in normal-tension glaucoma and adult-onset primary open angle glaucoma. Optineurin interacts with adenovirus E3-14.7K protein and may utilize tumor necrosis factor-alpha or Fas-ligand pathways to mediate apoptosis, inflammation or vasoconstriction. Optineurin may also function in cellular morphogenesis and membrane trafficking, vesicle trafficking, and transcription activation through its interactions with the RAB8, huntingtin, and transcription factor IIIA proteins. Alternative splicing results in multiple transcript variants encoding the same protein. [provided by RefSeq, Jul 2008] (NCBI Entrez Gene Database, 10133)

Set type: biological term
Association: gene-biological term associations from literature-supported statements describing functions of genes
Measurement: association by literature curation

Genes (10):
PLK1, OLFM2, DCSTAMP, MYOC, TARDBP, OPTN, CYP1B1, CSF1, TNFRSF11A, WDR36
